pure red-cell aplasia
Rattus norvegicus, Alliance of Genome Resources disease annotations

A congenital hypoplastic anemia that is characterized by a normocytic normochromic anemia with severe reticulocytopenia and marked reduction or absence of erythroid precursors from the bone marrow.

Identifier: DOID:1340
Synonyms: erythrocyte aplasia; erythrocyte aplasias; primary red cell aplasia; red cell hypoplasia
Parent terms: is a congenital hypoplastic anemia
Child terms with annotated genes: Diamond-Blackfan anemia (88)
Evidence codes: IEA electronic annotation; IEP expression pattern

Associated genes (5):
- Hamp (hepcidin antimicrobial peptide): marker, IEP PMID:25580431
- RT1-B (RT1 class II, locus B): implicated via orthology, IEA based on HLA-DQB1 (Hsa)
- RT1-Bb (RT1 class II, locus Bb): implicated via orthology, IEA based on HLA-DQB1 (Hsa)
- RT1-Db1 (RT1 class II, locus Db1): implicated via orthology, IEA based on HLA-DRB1 (Hsa)
- RT1-Db2 (RT1 class II, locus Db2): implicated via orthology, IEA based on HLA-DRB1 (Hsa)

Further genes annotated to more specific terms (88):
- Epo (erythropoietin)
- Flvcr1 (FLVCR choline and heme transporter 1)
- Gh1 (growth hormone 1)
- Heatr3 (HEAT repeat containing 3)
- Klf1 (KLF transcription factor 1)
- LOC100361180 (40S ribosomal protein S17-like)
- LOC100362366 (40S ribosomal protein S17-like)
- LOC100365810 (40S ribosomal protein S17-like)
- LOC100909911 (40S ribosomal protein S20-like)
- LOC108348601 (40S ribosomal protein S19 pseudogene)
- LOC108352688 (40S ribosomal protein S26-like)
- LOC120095010 (40S ribosomal protein S19-like)
- LOC120103001 (40S ribosomal protein S20-like)
- Rpl11 (ribosomal protein L11)
- Rpl11-ps10 (ribosomal protein L11, pseudogene 10)
- Rpl15 (ribosomal protein L15)
- Rpl18 (ribosomal protein L18)
- Rpl26 (ribosomal protein L26)
- Rpl26-ps1 (ribosomal protein L26, pseudogene 1)
- Rpl27 (ribosomal protein L27)
- Rpl35 (ribosomal protein L35)
- Rpl35-ps8 (ribosomal protein L35, pseudogene 8)
- Rpl35a (ribosomal protein L35A)
- Rpl35a-ps6 (ribosomal protein L35A, pseudogene 6)
- Rpl35a-ps8 (ribosomal protein L35A, pseudogene 8)
- Rpl35al3 (ribosomal protein L35A like 3)
- Rpl35al5 (ribosomal protein L35A like 5)
- Rpl35al6 (ribosomal protein L35A like 6)
- Rpl35al7 (ribosomal protein L35A like 7)
- Rpl35al8 (ribosomal protein L35A like 8)
- Rpl35l1 (ribosomal protein L35 like 1)
- Rpl5 (ribosomal protein L5)
- Rpl8 (ribosomal protein L8)
- Rpl8-ps7 (ribosomal protein L8, pseudogene 7)
- Rpl8l1 (ribosomal protein L8 like 1)
- Rps10 (ribosomal protein S10)
- Rps10-ps21 (ribosomal protein S10, pseudogene 21)
- Rps10l1 (ribosomal protein S10-like 1)
- Rps15a (ribosomal protein S15a)
- Rps15a-ps3 (ribosomal protein S15a, pseudogene 3)
- Rps15a-ps9 (ribosomal protein S15a, pseudogene 9)
- Rps15al2 (ribosomal protein S15A-like 2)
- Rps15al4 (ribosomal protein S15A-like 4)
- Rps15al7 (ribosomal protein S15a like 7)
- Rps17 (ribosomal protein S17)
- Rps17-ps14 (ribosomal protein S17, pseudogene 14)
- Rps17l1 (ribosomal protein S17 like 1)
- Rps17l2 (ribosomal protein S17 like 2)
- Rps17l4 (ribosomal protein S17 like 4)
- Rps19 (ribosomal protein S19)
- Rps19l1 (ribosomal protein S19-like 1)
- Rps19l3 (ribosomal protein S19-like 3)
- Rps20 (ribosomal protein S20)
- Rps20-ps10 (ribosomal protein S20, pseudogene 10)
- Rps20-ps11 (ribosomal protein S20, pseudogene 11)
- Rps20-ps12 (ribosomal protein S20, pseudogene 12)
- Rps20l1 (ribosomal protein S20 like 1)
- Rps20l2 (ribosomal protein S20 like 2)
- Rps20l3 (ribosomal protein S20 like 3)
- Rps20l4 (ribosomal protein S20 like 4)
- Rps20l5 (ribosomal protein S20 like 5)
- Rps24 (ribosomal protein S24)
- Rps24-ps17 (ribosomal protein S24, pseudogene 17)
- Rps24l3 (ribosomal protein S24 like 3)
- Rps24l7 (ribosomal protein S24 like 7)
- Rps26 (ribosomal protein S26)
- Rps26-ps11 (ribosomal protein S26, pseudogene 11)
- Rps26-ps12 (ribosomal protein S26, pseudogene 12)
- Rps26-ps13 (ribosomal protein S26, pseudogene 13)
- Rps26-ps4 (ribosomal protein S26, pseudogene 4)
- Rps26l1 (ribosomal protein S26 like 1)
- Rps26l4 (ribosomal protein S26 like 4)
- Rps26l5 (ribosomal protein S26 like 5)
- Rps27 (ribosomal protein S27)
- Rps27l3 (ribosomal protein S27 like 3)
- Rps28 (ribosomal protein S28)
- Rps28-ps3 (ribosomal protein S28, pseudogene 3)
- Rps28-ps4 (ribosomal protein S28, pseudogene 4)
- Rps28-ps5 (ribosomal protein S28, pseudogene 5)
- Rps29 (ribosomal protein S29)
- Rps29-ps15 (ribosomal protein S29, pseudogene 15)
- Rps29-ps16 (ribosomal protein S29, pseudogene 16)
- Rps29-ps17 (ribosomal protein S29, pseudogene 17)
- Rps7 (ribosomal protein S7)
- Rps7-ps23 (ribosomal protein S7, pseudogene 23)
- Rpsa (ribosomal protein SA)
- Rpsa-ps4 (ribosomal protein SA, pseudogene 4)
- Tsr2 (TSR2, ribosome maturation factor)
